Amanita muscaria: curated Gene Ontology annotations
Source: UniProt-GOA
Evidence codes: ISS sequence or structural similarity

phenylalanine ammonia-lyase activity (molecular function, GO:0045548)
- PAL (Phenylalanine ammonia-lyase): enables, ISS
